multidrug resistance-associated protein mediated transport pathway
Homo sapiens, Rat Genome Database Pathway Ontology annotations

Identifier: PW:0000381
Parent terms: is a transport pathway for the elimination of drugs, endogenous or exogenous compounds and metabolites
Evidence codes: TAS traceable author statement

Genes annotated directly (5):
- ABCC10 (ATP binding cassette subfamily C member 10): TAS PMID:12433976
- ABCC2 (ATP binding cassette subfamily C member 2): TAS PMID:12433976
- ABCC3 (ATP binding cassette subfamily C member 3): TAS PMID:12433976
- ABCC5 (ATP binding cassette subfamily C member 5): TAS PMID:12433976
- ABCC6 (ATP binding cassette subfamily C member 6): TAS PMID:12433976
